Heart block
Homo sapiens, Human Phenotype Ontology gene annotations

Impaired conduction of cardiac impulse occurring anywhere along the conduction pathway.

Identifier: HP:0012722
Parent terms: is a Cardiac conduction abnormality
Child terms with annotated genes: Atrioventricular block (97); Sick sinus syndrome (31); Bundle branch block (81); Sinoatrial block (3)

Genes with this phenotype in their diseases (14):
- BTNL2 (butyrophilin like 2): Sarcoidosis (ORPHA:797, occasional)
- CDC45 (cell division cycle 45): Meier-Gorlin syndrome 7 (OMIM:617063, 1/15)
- CPT2 (carnitine palmitoyltransferase 2): Carnitine palmitoyl transferase II deficiency, neonatal form (ORPHA:228308, occasional)
- HLA-DRB1 (major histocompatibility complex, class II, DR beta 1): Sarcoidosis (ORPHA:797, occasional)
- LDB3 (LIM domain binding 3): Late-onset distal myopathy, Markesbery-Griggs type (ORPHA:98912, very rare)
- LMNA (lamin A/C): Familial dilated cardiomyopathy with conduction defect due to LMNA mutation (ORPHA:300751, occasional)
- LRP1 (LDL receptor related protein 1): Atrophoderma vermiculata (ORPHA:79100, occasional)
- NKX2-5 (NK2 homeobox 5): Hereditary progressive cardiac conduction defect (ORPHA:871, frequent)
- PEX7 (peroxisomal biogenesis factor 7): Adult Refsum disease (ORPHA:773, occasional)
- PHYH (phytanoyl-CoA 2-hydroxylase): Adult Refsum disease (ORPHA:773, occasional)
- RMRP (RNA component of mitochondrial RNA processing endoribonuclease): Cartilage-hair hypoplasia (ORPHA:175, occasional)
- SCN1B (sodium voltage-gated channel beta subunit 1): Hereditary progressive cardiac conduction defect (ORPHA:871, frequent)
- SCN5A (sodium voltage-gated channel alpha subunit 5): Hereditary progressive cardiac conduction defect (ORPHA:871, frequent)
- TRPM4 (transient receptor potential cation channel subfamily M member 4): Hereditary progressive cardiac conduction defect (ORPHA:871, frequent)

Further genes annotated to more specific terms (128):
- ABCC9 (ATP binding cassette subfamily C member 9)
- ACADVL (acyl-CoA dehydrogenase very long chain)
- ACTC1 (actin alpha cardiac muscle 1)
- ACTN2 (actinin alpha 2)
- AGXT (alanine--glyoxylate aminotransferase)
- AKAP9 (A-kinase anchoring protein 9)
- ALPK3 (alpha kinase 3)
- ATP6V1E1 (ATPase H+ transporting V1 subunit E1)
- BANF1 (barrier to autointegration nuclear assembly factor 1)
- BRAF (B-Raf proto-oncogene, serine/threonine kinase)
- CACNA1C (calcium voltage-gated channel subunit alpha1 C)
- CACNA1D (calcium voltage-gated channel subunit alpha1 D)
- CACNA1S (calcium voltage-gated channel subunit alpha1 S)
- CACNA2D1 (calcium voltage-gated channel auxiliary subunit alpha2delta 1)
- CACNB2 (calcium voltage-gated channel auxiliary subunit beta 2)
- CALM1 (calmodulin 1)
- CALM2 (calmodulin 2)
- CALM3 (calmodulin 3)
- CAPNS1 (calpain small subunit 1)
- CASQ2 (calsequestrin 2)
- CDH2 (cadherin 2)
- CITED2 (Cbp/p300 interacting transactivator with ED-rich tail 2)
- CNBP (CCHC-type zinc finger nucleic acid binding protein)
- CTNNA3 (catenin alpha 3)
- DEF6 (DEF6 guanine nucleotide exchange factor)
- DES (desmin)
- DMPK (DM1 protein kinase)
- DNMT3B (DNA methyltransferase 3 beta)
- DOHH (deoxyhypusine hydroxylase)
- DSG2 (desmoglein 2)
- DTNA (dystrobrevin alpha)
- DUX4 (double homeobox 4)
- DUX4L1 (double homeobox 4 like 1 (pseudogene))
- DYSF (dysferlin)
- EMD (emerin)
- EXOSC5 (exosome component 5)
- FHL1 (four and a half LIM domains 1)
- FLNC (filamin C)
- FRG1 (FSHD region gene 1)
- GABRA3 (gamma-aminobutyric acid type A receptor subunit alpha3)
- GATA4 (GATA binding protein 4)
- GATA6 (GATA binding protein 6)
- GJA5 (gap junction protein alpha 5)
- GLA (galactosidase alpha)
- GNAI2 (G protein subunit alpha i2)
- GNB2 (G protein subunit beta 2)
- GNB5 (G protein subunit beta 5)
- GPC3 (glypican 3)
- GPC4 (glypican 4)
- GPD1L (glycerol-3-phosphate dehydrogenase 1 like)
- GPX4 (glutathione peroxidase 4)
- GRIN1 (glutamate ionotropic receptor NMDA type subunit 1)
- GYG1 (glycogenin 1)
- HCN4 (hyperpolarization activated cyclic nucleotide gated potassium channel 4)
- JUP (junction plakoglobin)
- KCND3 (potassium voltage-gated channel subfamily D member 3)
- KCNE3 (potassium voltage-gated channel subfamily E regulatory subunit 3)
- KCNE5 (potassium voltage-gated channel subfamily E regulatory subunit 5)
- KCNH2 (potassium voltage-gated channel subfamily H member 2)
- KCNJ18 (potassium inwardly rectifying channel subfamily J member 18)
- KCNJ2 (potassium inwardly rectifying channel subfamily J member 2)
- KCNJ5 (potassium inwardly rectifying channel subfamily J member 5)
- KCNJ8 (potassium inwardly rectifying channel subfamily J member 8)
- KCNK3 (potassium two pore domain channel subfamily K member 3)
- KCNQ1 (potassium voltage-gated channel subfamily Q member 1)
- LAMP2 (lysosome associated membrane protein 2)
- LARS2 (leucyl-tRNA synthetase 2, mitochondrial)
- LEMD2 (LEM domain nuclear envelope protein 2)
- LMOD2 (leiomodin 2)
- MMP14 (matrix metallopeptidase 14)
- MMP2 (matrix metallopeptidase 2)
- MT-ATP8 (mitochondrially encoded ATP synthase 8)
- MT-CYB (mitochondrially encoded cytochrome b)
- MT-TL1 (mitochondrially encoded tRNA leucine 1 (UUA/G))
- MYBPC3 (myosin binding protein C3)
- MYH6 (myosin heavy chain 6)
- MYH7 (myosin heavy chain 7)
- MYL2 (myosin light chain 2)
- MYL4 (myosin light chain 4)
- MYOZ2 (myozenin 2)
- MYPN (myopalladin)
- NPPA (natriuretic peptide A)
- NRAP (nebulin related anchoring protein)
- PIGU (phosphatidylinositol glycan anchor biosynthesis class U)
- PKP2 (plakophilin 2)
- PLEC (plectin)
- POLG2 (DNA polymerase gamma 2, accessory subunit)
- POMT2 (protein O-mannosyltransferase 2)
- POPDC1 (popeye domain cAMP effector 1)
- POPDC2 (popeye domain cAMP effector 2)
- PPP1CB (protein phosphatase 1 catalytic subunit beta)
- PRKAG2 (protein kinase AMP-activated non-catalytic subunit gamma 2)
- PRKG2 (protein kinase cGMP-dependent 2)
- PSEN1 (presenilin 1)
- PSEN2 (presenilin 2)
- PTPN11 (protein tyrosine phosphatase non-receptor type 11)
- RAF1 (Raf-1 proto-oncogene, serine/threonine kinase)
- RANGRF (RAN guanine nucleotide release factor)
- RNASEH1 (ribonuclease H1)
- RRM2B (ribonucleotide reductase regulatory TP53 inducible subunit M2B)
- RYR2 (ryanodine receptor 2)
- SCN10A (sodium voltage-gated channel alpha subunit 10)
- SCN2B (sodium voltage-gated channel beta subunit 2)
- SCN3B (sodium voltage-gated channel beta subunit 3)
- SCN4B (sodium voltage-gated channel beta subunit 4)
- SCNN1A (sodium channel epithelial 1 subunit alpha)
- SEMA3A (semaphorin 3A)
- SGO1 (shugoshin 1)
- SLC25A20 (solute carrier family 25 member 20)
- SLC4A3 (solute carrier family 4 member 3)
- SLMAP (sarcolemma associated protein)
- SMCHD1 (structural maintenance of chromosomes flexible hinge domain containing 1)
- SOX17 (SRY-box transcription factor 17)
- SYNE1 (spectrin repeat containing nuclear envelope protein 1)
- SYNE2 (spectrin repeat containing nuclear envelope protein 2)
- TBX20 (T-box transcription factor 20)
- TBX5 (T-box transcription factor 5)
- TFR2 (transferrin receptor 2)
- TLL1 (tolloid like 1)
- TMEM43 (transmembrane protein 43)
- TNNC1 (troponin C1, slow skeletal and cardiac type)
- TNNI3K (TNNI3 interacting kinase)
- TNNT2 (troponin T2, cardiac type)
- TRDN (triadin)
- TTN (titin)
- TTR (transthyretin)
- VEZF1 (vascular endothelial zinc finger 1)
- WSB2 (WD repeat and SOCS box containing 2)
